EXOSC1 (Homo sapiens): relations recorded in curated interaction databases

EXOSC1 interacts with A2M (IntAct/BioGRID) [PMID 21163940]; ADAMTSL4 (IntAct) [PMID 31515488]; AICDA (IntAct/BioGRID) [PMID 21255825]; APP (BioGRID) [PMID 21832049]; ASB9 (IntAct/BioGRID) [PMID 32296183]; ATG16L1 (BioGRID) [PMID 30196744]; BAG3 (BioGRID) [PMID 23824909]; BAZ1B (IntAct/BioGRID) [PMID 26496610]; BTBD9 (IntAct/BioGRID) [PMID 28514442, 33961781]; C1D (IntAct/BioGRID) [PMID 26496610, 28514442, 33961781]; CDC37 (IntAct/BioGRID) [PMID 21163940]; CPSF7 (BioGRID) [PMID 34133714]; DDIT4L (IntAct/BioGRID) [PMID 32296183]; DDRGK1 (BioGRID) [PMID 32807901]; DIS3 (IntAct/BioGRID/HPRD) [PMID 11719186, 20531386]; DIS3L (IntAct/BioGRID) [PMID 20531386, 24981860, 26496610, 28514442, 33961781]; DMRTB1 (BioGRID) [PMID 30217970, 34133714]; DOT1L (BioGRID) [PMID 35850772]; DYRK1A (BioGRID) [PMID 31024071]; ECSIT (IntAct/BioGRID) [PMID 21163940]; EIF2S2 (IntAct/BioGRID) [PMID 26496610]; EIF4E2 (BioGRID) [PMID 24981860]; ESR1 (IntAct/BioGRID) [PMID 31527615]; ESR2 (BioGRID) [PMID 29509190]; EXOC6 (IntAct/BioGRID) [PMID 21163940].
EXOSC1 interacts with EXOSC10 (IntAct/DIP/BioGRID/HPRD) [PMID 11719186, 11812149, 21255825, 24981860, 25043052, 26344197 and 5 more]; EXOSC2 (IntAct/DIP/BioGRID/HPRD) [PMID 11719186, 12788944, 24981860, 25043052, 26344197, 26496610 and 3 more]; EXOSC3 (IntAct/DIP/BioGRID/HPRD) [PMID 11719186, 20531389, 21255825, 24981860, 25043052, 26186194 and 5 more]; EXOSC4 (BIND/IntAct/DIP/BioGRID/HPRD) [PMID 11719186, 12419256, 12788944, 15231747, 20531386, 24981860 and 6 more]; EXOSC5 (BIND/IntAct/DIP/BioGRID/HPRD) [PMID 11719186, 11812149, 12419256, 15231747, 19060904, 24981860 and 12 more]; EXOSC6 (BIND/IntAct/DIP/BioGRID/HPRD) [PMID 11719186, 12419256, 15231747, 24981860, 25043052, 26496610 and 2 more]; EXOSC7 (BIND/IntAct/DIP/BioGRID/HPRD) [PMID 11719186, 11812149, 12419256, 12788944, 24981860, 25043052 and 6 more]; EXOSC8 (BIND/IntAct/DIP/BioGRID/HPRD) [PMID 11719186, 15231747, 24981860, 25043052, 26186194, 26344197 and 6 more]; EXOSC9 (BIND/IntAct/DIP/BioGRID/HPRD) [PMID 11719186, 12419256, 24981860, 25043052, 26344197, 26496610 and 3 more]; FHL3 (BioGRID) [PMID 30217970]; FOXA1 (BioGRID) [PMID 27926873]; FZR1 (BioGRID) [PMID 33306668]; GABARAP (IntAct) [PMID 20562859]; GIGYF2 (BioGRID) [PMID 24981860]; GRB10 (IntAct/BioGRID) [PMID 31980649]; H4C1 (BioGRID) [PMID 30804502]; H4C11 (BioGRID) [PMID 30804502]; H4C12 (BioGRID) [PMID 30804502]; H4C13 (BioGRID) [PMID 30804502]; H4C14 (BioGRID) [PMID 30804502]; H4C15 (BioGRID) [PMID 30804502]; H4C16 (BioGRID) [PMID 30804502]; H4C2 (BioGRID) [PMID 30804502]; H4C3 (BioGRID) [PMID 30804502]; H4C4 (BioGRID) [PMID 30804502].
EXOSC1 interacts with H4C5 (BioGRID) [PMID 30804502]; H4C6 (BioGRID) [PMID 30804502]; H4C8 (BioGRID) [PMID 30804502]; H4C9 (BioGRID) [PMID 30804502]; HBS1L (IntAct/BioGRID) [PMID 24981860, 27345150, 28514442, 33961781]; KCTD1 (IntAct/BioGRID) [PMID 25416956, 32296183]; KCTD10 (IntAct/BioGRID) [PMID 28514442, 33961781]; LNX1 (IntAct/BioGRID) [PMID 32296183]; LSM3 (BioGRID) [PMID 30217970, 34133714]; MAST1 (IntAct/BioGRID) [PMID 21163940, 32707033]; MAX (BIND) [PMID 12808131]; MEN1 (BioGRID) [PMID 35850772]; METTL22 (BioGRID) [PMID 23349634]; MORF4L2 (IntAct/BioGRID) [PMID 26496610]; MPHOSPH6 (IntAct/BioGRID) [PMID 24981860, 26344197, 26496610, 28514442, 28877463, 33961781 and 1 more]; MTMR3 (IntAct) [PMID 12419256]; MTREX (IntAct/BioGRID/HPRD) [PMID 11719186, 24981860, 26496610, 35831314]; MYC (IntAct) [PMID 21150319]; NBR1 (BioGRID) [PMID 33226137]; NCOR1 (IntAct/BioGRID) [PMID 26496610]; NOS3 (BioGRID) [PMID 21163940]; NSUN5 (IntAct/BioGRID) [PMID 26496610]; NUP160 (BIND/IntAct/BioGRID/HPRD) [PMID 15231747]; OASL (IntAct/BioGRID) [PMID 30833792]; PAK5 (IntAct/BioGRID) [PMID 25416956].
EXOSC1 interacts with PALS2 (HPRD) [PMID 11719186]; PARP1 (IntAct/BioGRID) [PMID 26496610]; PLEKHA4 (BioGRID) [PMID 31091453]; PRRC2B (BioGRID) [PMID 34133714]; PTAR1 (IntAct/BioGRID) [PMID 28514442, 33961781]; PTEN (BioGRID) [PMID 31685992]; PTK2 (IntAct/BioGRID) [PMID 32707033]; RBM7 (IntAct/BioGRID) [PMID 24981860, 26496610, 28514442]; RBPMS (BioGRID) [PMID 30217970, 34133714]; REL (IntAct/BioGRID) [PMID 25416956, 31515488, 32296183]; RFC2 (IntAct/BioGRID) [PMID 26496610]; RNF32 (IntAct/BioGRID) [PMID 21163940]; RPL17 (IntAct/BioGRID) [PMID 26496610]; RPL27A (IntAct/BioGRID) [PMID 26496610]; RPL9 (IntAct/BioGRID) [PMID 26496610]; RPL9P7 (IntAct/BioGRID) [PMID 26496610]; RPL9P8 (IntAct/BioGRID) [PMID 26496610]; RPS15A (IntAct/BioGRID) [PMID 26496610]; RPS16 (IntAct/BioGRID) [PMID 26496610, 35271311]; RPS20 (IntAct/BioGRID) [PMID 26496610]; RPS25 (IntAct/BioGRID) [PMID 26496610]; RPS4X (IntAct/BioGRID) [PMID 26496610]; SF1 (BioGRID) [PMID 34133714]; SGK3 (IntAct/BioGRID) [PMID 32707033]; SH3GLB2 (BioGRID) [PMID 30217970].
EXOSC1 interacts with SNRNP70 (BioGRID) [PMID 29802200]; SRP9 (IntAct/BioGRID) [PMID 26496610]; SRPK3 (IntAct/BioGRID) [PMID 23602568]; STAU1 (BioGRID) [PMID 36232890]; STK38 (IntAct/BioGRID) [PMID 32707033]; SYK (IntAct/BioGRID) [PMID 32707033]; TAF1 (BIND) [PMID 12808131]; TBL3 (IntAct/BioGRID) [PMID 26496610]; TCF4 (IntAct/BioGRID) [PMID 25416956, 31515488]; TEX11 (BioGRID) [PMID 30217970]; THOP1 (BioGRID) [PMID 24981860]; TRIM28 (BioGRID) [PMID 29955894]; UPF2 (BIND/IntAct/BioGRID/HPRD) [PMID 15231747]; WDR36 (IntAct/BioGRID) [PMID 26496610]; WDR83 (BioGRID) [PMID 34133714]; XRN1 (BIND/BioGRID/HPRD) [PMID 15231747]; ZC3H18 (BioGRID) [PMID 29298432]; ZCCHC8 (IntAct/BioGRID) [PMID 24981860, 28514442, 33961781]; ZFC3H1 (IntAct/BioGRID) [PMID 26496610]; ZNF143 (IntAct/BioGRID) [PMID 32296183]; ZNF76 (IntAct/BioGRID) [PMID 32296183]; ZRANB1 (BioGRID) [PMID 35944360].
EXOSC1 is affected by magnesium(2+) (IntAct) [PMID 14681455, 17174896, 20531386, 23352926, 23439679, 23910895 and 2 more].
EXOSC1 is in a complex with DIS3 (IntAct/CORUM) [PMID 11719186, 14681455, 17174896, 20531386, 23352926, 23439679 and 3 more]; DIS3L (IntAct/CORUM) [PMID 14681455, 17174896, 20531386, 20531389, 23352926, 23439679 and 3 more]; EXOSC10 (IntAct/CORUM) [PMID 11719186, 14681455, 17174896, 20531386, 20531389, 23352926 and 4 more]; EXOSC2 (IntAct/CORUM) [PMID 11719186, 14681455, 17174896, 20531386, 20531389, 23352926 and 4 more]; EXOSC3 (IntAct/CORUM) [PMID 11719186, 14681455, 17174896, 20531386, 20531389, 23352926 and 4 more]; EXOSC4 (IntAct/CORUM) [PMID 11719186, 14681455, 17174896, 20531386, 20531389, 23352926 and 4 more]; EXOSC5 (IntAct/CORUM) [PMID 11719186, 14681455, 17174896, 20531386, 20531389, 23352926 and 4 more]; EXOSC6 (IntAct/CORUM) [PMID 11719186, 14681455, 17174896, 20531386, 20531389, 23352926 and 4 more]; EXOSC7 (IntAct/CORUM) [PMID 11719186, 14681455, 17174896, 20531386, 20531389, 23352926 and 4 more]; EXOSC8 (IntAct/CORUM) [PMID 11719186, 14681455, 17174896, 20531386, 20531389, 23352926 and 4 more]; EXOSC9 (IntAct/CORUM) [PMID 11719186, 14681455, 17174896, 20531386, 20531389, 23352926 and 4 more]; MPHOSPH6 (CORUM) [PMID 20531389].